Organism: Danio rerio
Source: Gene Ontology annotations
Aspect: biological process
Evidence codes: IMP mutant phenotype

Genes annotated directly (1):
- vtg2 (vitellogenin 2): acts upstream of or within, IMP PMID:37914813

GO term: vitelline membrane formation
Construction of the vitelline membrane portion of the egg shell, a rigid structure required to maintain the shape of the egg.
Identifier: GO:0030704
Parent terms: is a developmental process involved in reproduction; is a cellular component assembly involved in morphogenesis; is a egg coat formation; is a extracellular matrix assembly
